# MP_ABNORMAL_CIRCULATING_INTERFERON_ALPHA_LEVEL

Organism: Mus musculus
Source: MSigDB 2026.2.Mm, Mammalian Phenotype Ontology

anomaly in the amount in the blood of one of the type I interferons produced by peripheral blood leukocytes or lymphoblastoid cells that has antiviral activity and activates natural killer cells and B cells

Members (24):
Klra17, Mavs, Prf1, Trim38, Tlr7, Ddx60, Zdhhc1, Gpr183, Pik3cd, Usp21, Ube2s, Siglech, Cgas, Rsad2, Ifnb1, Sting1, Rnf122, Adar, Pacsin1, Trim65, Usp18, Lsm3, Hcfc2, Flt3

Exact source: MP:0008549
